# GO0042130 negative regulation of t cell proliferation

Organism: Homo sapiens
Source: miEAA, miRWalk GO mature

microRNAs (38):
- hsa-let-7a-5p
- hsa-let-7b-5p
- hsa-let-7d-5p
- hsa-let-7e-5p
- hsa-miR-103a-3p
- hsa-miR-106a-5p
- hsa-miR-1260b
- hsa-miR-1301-3p
- hsa-miR-148a-3p
- hsa-miR-148b-3p
- hsa-miR-151a-3p
- hsa-miR-152-3p
- hsa-miR-155-5p
- hsa-miR-15b-5p
- hsa-miR-16-5p
- hsa-miR-17-5p
- hsa-miR-192-5p
- hsa-miR-196a-5p
- hsa-miR-21-5p
- hsa-miR-215-5p
- hsa-miR-221-3p
- hsa-miR-24-3p
- hsa-miR-28-5p
- hsa-miR-296-3p
- hsa-miR-29a-3p
- hsa-miR-30a-5p
- hsa-mir-31
- hsa-miR-31-5p
- hsa-miR-335-5p
- hsa-miR-340-5p
- hsa-miR-374b-5p
- hsa-miR-378a-3p
- hsa-miR-421
- hsa-miR-513a-5p
- hsa-miR-633
- hsa-miR-744-5p
- hsa-miR-92a-3p
- hsa-miR-98-5p
